Set: monocyte - Kidney
Species: Homo sapiens
Database: Enrichr library HuBMAP ASCTplusB augmented 2022
Set type: marker genes of a cell type
Resource: https://hubmapconsortium.github.io/ccf-asct-reporter/

Genes (100):
A2M ADORA3 ALDOB AQP1 AQP2 BIN2 C1QA C1QB C1QC C7 CCL21 CCR1 CCR2 CCR5 CD14 CD1C CD2 CD300A CD300LF CD3E CD48 CD53 CD86 CD93 CES1
CLEC10A CLEC14A CLEC3B CMKLR1 CSF1R CXCL9 DOK2 DPT F13A1 FBP1 FCER1A FCER1G FCGR3A FGL2 FGR FHL5 FMO2 FOLR2 FOXI1 FPR3 FYB1 GBA3 GGTA1P GIMAP4 GIMAP5
GIMAP6 GIMAP7 GIMAP8 GZMA HCK HLA-DRA HLA-DRB1 HLA-DRB3 IGHG1 IGHM IGKC IGLC2 IRAG2 JAML JCHAIN LAPTM5 LCP2 LILRB2 LY86 LYVE1 LYZ MNDA MPEG1 MRC1 MS4A4A
MS4A6A MS4A7 NAT8 NCF4 PAH PARVG RAMP3 RGS18 RNASE1 RNASE6 SELP SIGLEC1 SIGLEC7 SLA SLC22A12 SLC22A6 SLC28A1 SLC6A19 SLCO2B1 SPARCL1 TREM2 TYROBP UMOD VSIG4 WDFY4
